Gene list: Entorhinal area, lateral part, layer 2b
Species: Mus musculus
Database: Enrichr library Allen Brain Atlas
Set type: genes expressed above or below the brain average in a brain structure
Resource: http://www.brain-map.org/

Up-regulated or higher (301):
Mpg, Mmp3, Cebpa, Angptl7, Gmip, Bmal2, Sp7, Ptrh2, C4ORF19, C4ORF33, Terf1, Cpt1c, Catsper3, Lmx1b, Sox6, ZNF648, Ptprg, Grb7, Irgc, Ocrl, Letm2, Btla, Hc, Dr1, Slc10a7,
Fam124a, Efna1, Prkcz, Calhm4, Tspan32, Cd300lb, Slc26a8, Cenpt, Xpo7, Zbtb48, Hnf4a, Trarg1, Cox16, Sema3c, Vamp4, Tgfb3, Cmbl, Jag2, Stx11, Dcn, Ube2q1, Mcrip2, Tbx3, Scn4a, Bcat2,
Dnajb12, Cldn9, Trpc5, Rrp12, Bend7, Hax1, Ifngr1, Adam7, Cbr1, Ptges3l, Entr1, Plin2, Hs3st3a1, Ptcra, Sgk2, Pias4, Tut1, Cd44, Traf7, ZNF449, Osgin2, Sh3bp1, Luzp2, Dct, Crk,
Ypel1, Barx2, Arl11, Slc17a4, Tnxb, Rab43, Mtr, Ptx3, Mcm5, Fbxl6, Sec22a, Rpl3l, Kansl1l, Mdfic, Birc2, Msc, Adgrg2, Scnn1a, Lrtm1, Larp1, Mamstr, Ptpn23, Zfp92, TCTE3, Kctd14,
Pals1, Fem1a, Lingo2, Dap, Pde6d, Kif27, Sstr1, Mdc1, Zc3h14, Llgl2, Cdca2, PIH1D3, Ezh2, Rasef, Pcdhb14, Prdm10, Six1, Hacd1, Siglece, Mmrn2, Utp14a, Il2rg, Htr4, Ffar2, Prlhr,
Cdh20, Mstn, Spry1, Fam149b, Tnni3, Ccdc148, Edar, N4bp1, Slc44a2, CALML5, Pakap, Ntf3, Slc34a2, Samd4b, Ets1, Slc35a4, Twist2, Slc38a7, Fstl3, Dok2, Itga2b, Stn1, C1ORF74, Dsc3, Maco1,
H13, Ppp4r3b, Zdhhc21, Ptdss2, Tbl1x, Epha3, Tmem177, Lhfpl1, Trim56, C1ORF115, Zfp82, Hnrnpul2, Gpr45, Tmc6, Pim2, Rhbdf1, ZNF395, Uimc1, Gimap4, Ctf1, Ckap2, Fsd2, Apex1, Metrnl, Abhd16a,
Slamf1, Trps1, Taf7l, Dmwd, Snapc1, Akirin1, Efna2, Gstm2, Zdhhc1, Nr4a2, Myo3b, A1cf, Plk4, Bop1, Wdr18, Aadac, Fbrs, Hsd3b1, Maf1, Adcy6, Tmem38a, Tmlhe, Alox15, Gpr61, Ptpn6,
Cenpb, Ccdc39, Cyba, Il4ra, Riox2, Cyp1a1, Pard3b, Marchf4, Fgr, Mob1a, Rxrb, Nmur2, Astl, Chek1, Bmp4, Gabpb2, Srp14, Mapk14, Clhc1, Cetn3, Fcmr, Fsd1l, Ephb4, Foxb1, Kif15,
Lrrc18, Hsd3b7, Zfp346, Clrn3, Hic1, Dars2, Efl1, Pde11a, Hand1, Top3a, Hif1a, Pak2, Fuca2, Cdkn2b, Ssh1, Spryd4, C16ORF96, Eeig1, Tmem247, Ppp1r15b, Agtr1a, Mkln1, Hoxa7, Ntsr1, Lhx2,
C1ORF116, Atp10a, Bnip1, Elk1, Topors, Vsig8, Sec16a, Stk40, Zbtb7b, Zc3h12a, Adcy8, Pik3ap1, Man1b1, Ccl4, Wwtr1, Macrod2, Rars2, Eps8l3, Ankrd26, Pax9, Gcc2, Pde4b, Kcna7, Mdk, Senp8,
Pxmp2, Aipl1, Alg14, Ess2, Zfp593, Cavin2, Atg10, Ftsj3, Ubl4b, Thra, Aasdh, Zbtb10, Lima1, Cbx3, Ncoa2, Arid4b, Bdh2, Podnl1, Zbtb34, Srpx, Grpr, Patz1, Usp10, Hmbs, C4ORF26,
Zbtb40

Down-regulated or lower (300):
Angpt4, Extl2, Vwf, Fbxo28, Ptgfr, Rab31, Lsamp, Pitx1, Slc5a8, Habp4, Glp1r, Rpe65, Noxa1, SIGLEC8, Klhl29, Slc4a9, Acyp2, Trim50, Flt1, Col11a2, Klhl32, Lrrc3c, Hadhb, Slc35e1, Ormdl1,
Dnmt3a, Plp2, C20ORF173, Angptl4, Tmbim1, Kcna1, Ap2a1, Dusp23, Sv2a, Dnajc5g, Golgb1, Ttc38, Cma1, Tprg1l, Ctrl, Trnt1, Nr1h2, Trip4, Acvr2b, Ccl11, Slc26a3, Dcstamp, Taf9b, Dhrs13, Slc44a1,
Plekha8, Clic4, Pfdn5, Tbx2, Ttyh2, Pip4p2, Shd, Cdc37l1, Lingo4, Mast1, Eri1, Rarres2, Lpin1, Lif, Ddx19b, Tmem184b, Pknox1, Ddr1, Kcne3, Ahcy, Fchsd1, Dnmt1, Itgad, Rbl2, Trim9,
Slc5a9, Aspm, Tdrd1, Usp54, Rpl14, OR51T1, Scrn2, Fxyd4, Scg2, Ppp4r1, Gab1, Ube2e2, Eppin, Or52h1, Phb2, Rcan2, Ninj2, Scn4b, Teddm1a, Ptar1, REG1B, CLCA4, Il4i1, Uck2, Foxd4,
Fbxo33, Cab39, Or6f1, Psmg2, Osbpl9, Myl12b, Grm6, Slc9a8, Stoml2, Alms1, Fibp, Spag4, Ddx52, Nova1, Lin7c, Gpx1, Ankrd24, Pnma3, Ncoa4, Ceacam19, Wdfy4, Anxa5, Or2b11, Csrp1, Cdh24,
Spata3, Gulp1, Slc10a6, Xkr9, Prom1, Rspo1, Ndufc1, Klhl1, Galnt6, Ahr, Macroh2a2, Lipa, Utf1, Kcnj10, Tns1, Lpar1, Rhoc, Zscan12, Nog, Slc27a4, OR1L6, Pon3, Ppp1r27, Zic3, Klhl31,
Agbl1, Pex3, Slc25a13, Dclre1b, Marchf8, Plekhg2, Nphs1, Rab13, Cryab, Dennd4b, Gale, Mei4, Pkn2, Gemin7, Psen1, Auh, Kcnk9, Awat2, Fam110c, Dynlt2b, Gnb3, Hdac8, Ube2z, Slc7a10, FAM127A,
Nt5c3, Polg2, Nrip2, Pcbd1, Mbp, Cldn11, Plin4, Pink1, Esrrg, Fryl, Anxa1, Sufu, Clcf1, Scrt2, Rnd2, Acbd3, Dtd1, Npepl1, C9ORF152, Scn7a, Ing1, Cd209b, H3c8, LOC100129924, Ddx28,
Gprc6a, Smarcal1, Esd, C14ORF119, Immp2l, Cenpm, Tnfsf18, Or5ar1, Atpsckmt, Ndufa1, Igf2bp1, Myo15a, Usp42, Arrdc5, Copa, Zfhx4, Lgi3, Dnaaf19, Ccndbp1, Prpsap2, Ckb, Lzic, Krtdap, Csf1, Jak3,
Lmf1, Sfi1, Pld5, Urod, Them5, Ergic2, C9ORF69, Arhgef40, Dync1h1, Plp1, Daam1, Actr1a, Rps14, Vwce, Gsx1, Bpnt2, C11ORF65, Pcdh11x, Itga2, Naxd, Sfswap, Col12a1, Ltbp1, Cd82, Irak3,
Plaat1, Arl3, Phactr3, Mobp, Pik3cg, Abhd4, C3ORF20, Nlrp3, Pcdhb2, Treml2, Prc1, Pstpip2, Eef2kmt, Clec14a, Chat, Lrrc20, Lrrtm2, Pgap6, Opalin, Plcb4, Or6s1, Zfp579, Aspa, Amtn, Plod1,
Eprs1, Immt, Sh3d19, Pdss1, Asb9, TMEM110-MUSTN1, Klk6, Recql5, Mrps15, Frs3, Dlat, Itm2a, Cpsf1, Ttpa, Rnf103, Ubp1, Slc28a3, Slc17a6, Pdhb, Psat1, Csrp2, Rasl11a, Mog, ZNF251, Msi1
